Regulatory T cell - Skin
Homo sapiens, Enrichr library HuBMAP ASCTplusB augmented 2022

Set type: marker genes of a cell type
Resource: https://hubmapconsortium.github.io/ccf-asct-reporter/

Genes (103):
- TIPE2 (TNF alpha induced protein 8 like 2)
- TRGC2 (T cell receptor gamma constant 2)
- CST7 (cystatin F)
- CEACAM21 (CEA cell adhesion molecule 21)
- CD48 (CD48 molecule)
- IL2RA (interleukin 2 receptor subunit alpha)
- MYO1G (myosin IG)
- APOBR (apolipoprotein B receptor)
- ARHGAP4 (Rho GTPase activating protein 4)
- CD5 (CD5 molecule)
- ALOX5AP (arachidonate 5-lipoxygenase activating protein)
- NCF4 (neutrophil cytosolic factor 4)
- FOXP3 (forkhead box P3)
- NKG7 (natural killer cell granule protein 7)
- SIRPG (signal regulatory protein gamma)
- C11orf21 (chromosome 11 open reading frame 21)
- CD40LG (CD40 ligand)
- CXCR3 (C-X-C motif chemokine receptor 3)
- BIN2 (bridging integrator 2)
- KLRB1 (killer cell lectin like receptor B1)
- LTB (lymphotoxin beta)
- CTLA4 (cytotoxic T-lymphocyte associated protein 4)
- MAP4K1 (mitogen-activated protein kinase kinase kinase kinase 1)
- PARVG (parvin gamma)
- ARHGAP9 (Rho GTPase activating protein 9)
- TRBC1 (T cell receptor beta constant 1)
- RCSD1 (RCSD domain containing 1)
- CD4 (CD4 molecule)
- JAML (junction adhesion molecule like)
- HLA-DPB1 (major histocompatibility complex, class II, DP beta 1)
- GZMK (granzyme K)
- TRGC1 (T cell receptor gamma constant 1)
- P2RY10 (P2Y receptor family member 10)
- SELL (selectin L)
- TRBV20-1 (T cell receptor beta variable 20-1)
- TRAC (T cell receptor alpha constant)
- SAMSN1 (SAM domain, SH3 domain and nuclear localization signals 1)
- TNFSF8 (TNF superfamily member 8)
- ARHGAP30 (Rho GTPase activating protein 30)
- GMFG (glia maturation factor gamma)
- SH2D1A (SH2 domain containing 1A)
- DOK2 (docking protein 2)
- DPEP2 (dipeptidase 2)
- SH2D3C (SH2 domain containing 3C)
- SLA (Src like adaptor)
- SIT1 (signaling threshold regulating transmembrane adaptor 1)
- PRF1 (perforin 1)
- SNX20 (sorting nexin 20)
- BATF (basic leucine zipper ATF-like transcription factor)
- GZMA (granzyme A)
- NFAM1 (NFAT activating protein with ITAM motif 1)
- ZAP70 (zeta chain of T cell receptor associated protein kinase 70)
- PIK3R5 (phosphoinositide-3-kinase regulatory subunit 5)
- GPR171 (G protein-coupled receptor 171)
- SKAP1 (src kinase associated phosphoprotein 1)
- PPP1R16B (protein phosphatase 1 regulatory subunit 16B)
- UBASH3A (ubiquitin associated and SH3 domain containing A)
- CD52 (CD52 molecule)
- TRAT1 (T cell receptor associated transmembrane adaptor 1)
- GIMAP7 (GTPase, IMAP family member 7)
- SPOCK2 (SPARC (osteonectin), cwcv and kazal like domains proteoglycan 2)
- CCR5 (C-C motif chemokine receptor 5)
- ZNF831 (zinc finger protein 831)
- GIMAP5 (GTPase, IMAP family member 5)
- TMEM273 (transmembrane protein 273)
- LCK (LCK proto-oncogene, Src family tyrosine kinase)
- LCP2 (lymphocyte cytosolic protein 2)
- SLAMF1 (signaling lymphocytic activation molecule family member 1)
- IL2RG (interleukin 2 receptor subunit gamma)
- PDE1B (phosphodiesterase 1B)
- CD3D (CD3 delta subunit of T-cell receptor complex)
- PTPRCAP (protein tyrosine phosphatase receptor type C associated protein)
- CD2 (CD2 molecule)
- CD53 (CD53 molecule)
- MYO1F (myosin IF)
- TIGIT (T cell immunoreceptor with Ig and ITIM domains)
- TBC1D10C (TBC1 domain family member 10C)
- GIMAP4 (GTPase, IMAP family member 4)
- VAV1 (vav guanine nucleotide exchange factor 1)
- PTPRC (protein tyrosine phosphatase receptor type C)
- CD3E (CD3 epsilon subunit of T-cell receptor complex)
- RASAL3 (RAS protein activator like 3)
- GRAP2 (GRB2 related adaptor protein 2)
- TAGAP (T cell activation RhoGTPase activating protein)
- ICAM2 (intercellular adhesion molecule 2)
- CD69 (CD69 molecule)
- ICOS (inducible T cell costimulator)
- NCKAP1L (NCK associated protein 1 like)
- CYTH4 (cytohesin 4)
- IL18RAP (interleukin 18 receptor accessory protein)
- CYTIP (cytohesin 1 interacting protein)
- ITGAL (integrin subunit alpha L)
- CD247 (CD247 molecule)
- IL10RA (interleukin 10 receptor subunit alpha)
- TRDC (T cell receptor delta constant)
- IKZF1 (IKAROS family zinc finger 1)
- WAS (WASP actin nucleation promoting factor)
- SASH3 (SAM and SH3 domain containing 3)
- GNLY (granulysin)
- PTPN7 (protein tyrosine phosphatase non-receptor type 7)
- PLCB2 (phospholipase C beta 2)
- S1PR4 (sphingosine-1-phosphate receptor 4)
- KCNQ1 (potassium voltage-gated channel subfamily Q member 1)
